GO term: UDP-N-acetylglucosamine 4-epimerase activity
Species: Drosophila melanogaster
Database: Gene Ontology annotations
Description: Catalysis of the reaction: UDP-N-acetyl-D-glucosamine = UDP-N-acetyl-D-galactosamine.
Identifier: GO:0003974
Parent terms: is a racemase and epimerase activity, acting on carbohydrates and derivatives
Aspect: molecular function
Evidence codes: IEA electronic annotation; IMP mutant phenotype

Genes annotated directly (1):
- Gale (UDP-galactose 4'-epimerase): enables, IMP PMID:22654673; IEA
